Organism: Homo sapiens
Source: DISEASES (Jensen lab), knowledge channel; confidence from 1 to 5

Genes annotated directly (1):
- ALDH7A1 (aldehyde dehydrogenase 7 family member A1): confidence 5, MedlinePlus

Term: pyridoxine-dependent epilepsy
An epilepsy that is characterized by intractable seizures within the first weeks to months of life that are not controlled with antiepileptic drugs but respond both clinically and electrographically to large daily supplements of pyridoxine.
Identifier: DOID:0080768
Synonyms: EPD; PDE; pyridoxine dependency; pyridoxine dependency with seizures; pyridoxine-dependent seizures; vitamin B6-dependent seizures
Parent terms: is a autosomal recessive disease; is a early-onset epilepsy
